# cfa-miR-8837

Organism: Canis lupus familiaris
Source: miRDB v6.0
Method: targets predicted by MirTarget, scored from 50 to 100; a score above 80 is most likely real

Predicted targets, score 80 to 90 (42):
PRUNE2, NFS1, SMYD4, EYA3, GPR155, H2AC11, TPM1, NTRK2, DNAAF5, TIGD4, VPS4B, TTC29, RIT1, ATF6, PTBP1, PRRG3, PIGA, MACF1, VSTM2A, PPP1R14C, PRSS23, SEC22B, LY6G6F, HSD17B12, ZNF175,
TNR, SRPK2, PRND, TMEM33, FAM168A, LOC491432, VIM, RBFOX2, CHSY3, TMEM38B, DGKG, MAP7, GRIA1, RUNX1T1, TPD52, GOSR2, SSR3

Predicted targets, score 90 to 100 (16):
- EHF (ETS homologous factor)
- MRAP2 (melanocortin 2 receptor accessory protein 2)
- MYD88 (MYD88 innate immune signal transduction adaptor)
- MYT1L (myelin transcription factor 1 like)
- PGRMC2 (progesterone receptor membrane component 2)
- PPFIA1 (PTPRF interacting protein alpha 1)
- RAB4A (RAB4A, member RAS oncogene family)
- RTN4RL1 (reticulon 4 receptor like 1)
- SELENOP (selenoprotein P)
- SLC22A10 (solute carrier family 22 member 10)
- SMIM23 (small integral membrane protein 23)
- SNX5 (sorting nexin 5)
- TCF12 (transcription factor 12)
- UBE2F (ubiquitin conjugating enzyme E2 F (putative))
- ZC3H6 (zinc finger CCCH-type containing 6)
- ZNF24 (zinc finger protein 24)

Transcript models since retired from RefSeq, score 80 or more (139):
XM_003432258 XM_003433916 XM_005615505 XM_005615506 XM_005615697 XM_005615833 XM_005617811 XM_005618730 XM_005618840 XM_005618857 XM_005622493 XM_005623489 XM_005624298 XM_005625154 XM_005625155 XM_005625156 XM_005625383 XM_005625384 XM_005625914 XM_005625915 XM_005625916 XM_005626346 XM_005627154 XM_005629215 XM_005629216
XM_005629217 XM_005629218 XM_005629356 XM_005629357 XM_005629360 XM_005630085 XM_005630088 XM_005630924 XM_005630970 XM_005630973 XM_005630974 XM_005631118 XM_005631964 XM_005633525 XM_005633526 XM_005633528 XM_005633529 XM_005633958 XM_005634752 XM_005634821 XM_005635271 XM_005637485 XM_005638065 XM_005638066 XM_005638449
XM_005638450 XM_005638451 XM_005640749 XM_005641699 XM_005642083 XM_005642277 XM_005642344 XM_014106738 XM_014106741 XM_014109291 XM_014109430 XM_014109432 XM_014109494 XM_014110135 XM_014111205 XM_014111812 XM_014111813 XM_014111832 XM_014111894 XM_014111895 XM_014111896 XM_014111897 XM_014111898 XM_014112266 XM_014112275
XM_014112287 XM_014112917 XM_014112918 XM_014112919 XM_014115135 XM_014115173 XM_014116355 XM_014116367 XM_014116368 XM_014116957 XM_014117374 XM_014117375 XM_014117376 XM_014117377 XM_014117378 XM_014117379 XM_014117387 XM_014117696 XM_014117901 XM_014118263 XM_014119303 XM_014119304 XM_014119305 XM_014119306 XM_014119307
XM_014119308 XM_014119309 XM_014119310 XM_014119311 XM_014119312 XM_014119313 XM_014119314 XM_014119315 XM_014119316 XM_014119317 XM_014119318 XM_014119319 XM_014119320 XM_014119321 XM_014119322 XM_014119323 XM_014119324 XM_014119544 XM_014120355 XM_014120356 XM_014120357 XM_014120358 XM_014120359 XM_014120360 XM_014120361
XM_014121255 XM_014121946 XM_014121947 XM_014121948 XM_014121949 XM_014122570 XM_014122621 XM_537211 XM_538412 XM_844180 XM_848200 XM_849526 XM_850778 XM_861041
